GO term: ubiquitin-dependent protein catabolic process
Species: Bos taurus
Database: Gene Ontology annotations
Description: The chemical reactions and pathways resulting in the breakdown of a protein or peptide by hydrolysis of its peptide bonds, initiated by the covalent attachment of a ubiquitin group, or multiple ubiquitin groups, to the protein.
Identifier: GO:0006511
Synonyms: ubiquitin-dependent protein breakdown; ubiquitin-dependent protein catabolism; ubiquitin-dependent protein degradation; ubiquitin-dependent proteolysis
Parent terms: is a modification-dependent protein catabolic process
Child terms with annotated genes: proteasome-mediated ubiquitin-dependent protein catabolic process (270); ubiquitin-dependent protein catabolic process via the multivesicular body sorting pathway (20); protein deubiquitination involved in ubiquitin-dependent protein catabolic process (2)
Aspect: biological process
Evidence codes: IBA biological aspect of ancestor; IEA electronic annotation; ISS sequence or structural similarity

Genes annotated directly (3):
- PSMC2 (proteasome 26S subunit, ATPase 2): involved in, ISS; IEA
- PSMF1 (proteasome inhibitor subunit 1): involved in, ISS; IEA
- RNF146 (ring finger protein 146): involved in, ISS; IBA; IEA

Genes annotated directly: involved in, IBA (50):
RNF6, UBQLN3, UBE3B, UBE2H, HECW1, ARIH1, ANKIB1, KLHL25, PSMD3, ADRM1, HECW2, RNF19B, UBQLNL, UBE2L3, RNF19A, A0A3Q1M862, RNF144A, UBE2D3, HERC5, ANAPC11, UBE2D2, TOLLIP, ENC1, RC3H1, UBD,
UBL7, LOC532022, UBQLN1, RNF151, NDFIP2, UBE2D1, PSMD13, HERC6, UBE2L6, UBQLN2, COPS3, RNF114, RNF215, UBE2S, ARK2N, UBE3C, TTC3, UBA1, HERC4, LOC512869, UBE2G2, LOC521092, MDM4, UBE2R2, HUWE1

Genes annotated directly: involved in, IEA (118):
A0A3Q1LX83, A0A3Q1MC38, A0AAA9TND4, AMFR, ARRDC1, ATE1, BAG6, BAP1, BTRC, CACUL1, CBL, CNOT4, CUL1, CUL2, CUL3, CUL4A, CUL4B, CUL5, DCST1, DTL, DTX3L, FBXO10, FBXO45, FBXW8, HECTD1,
HERC2, ITCH, KCMF1, KCTD6, KLHL15, KLHL8, LOC100336539, LOC101906182, LOC112446327, LOC112446467, LOC112448833, LOC790134, MAGEF1, MDM2, MIB1, MIB2, MYLIP, NPLOC4, PSMA1, PSMA2, PSMA3, PSMA4, PSMA5, PSMA6, PSMA7,
PSMA8, RBBP6, RNF123, RNF125, RNF14, RNF185, SIAH1, SIAH2, SIAH3, SKP1, SKP2, SMURF1, SMURF2, SPSB2, SPSB3, SPSB4, SYVN1, TMEM129, TOPORS, TRIM32, UBE3A, UBE4B, UBR3, UBR4, UCHL1,
UCHL3, UCHL5, UFD1, USP1, USP11, USP18, USP19, USP22, USP24, USP25, USP26, USP27X, USP28, USP3, USP30, USP31, USP32, USP34, USP35, USP36, USP38, USP40, USP43, USP44, USP45,
USP46, USP47, USP48, USP49, USP5, USP50, USP53, USP54, USP7, USP8, USP9X, USP9Y, USPL1, WDR77, WDR81, WWP1, WWP2, ZNRF3

Genes annotated directly: involved in, IBA; IEA (13):
AREL1, ARIH2, CUL7, F1MFJ1, NEDD4, NEDD4L, RNF11, RNF144B, RNF167, RNF25, RNF43, UBA6, ZNRF4

Genes annotated directly: involved in, IEA; ISS (5):
FBXL14, OS9, RNF34, SPSB1, TRIP12

Genes annotated directly: involved in, ISS (11):
- RNF126 (ring finger protein 126)
- RNF168 (ring finger protein 168)
- UHRF1 (ubiquitin like with PHD and ring finger domains 1)
- ARRB1 (arrestin beta 1)
- XBP1 (X-box binding protein 1)
- UBE2C (ubiquitin conjugating enzyme E2 C)
- FBXO4 (F-box protein 4)
- DDB1 (damage specific DNA binding protein 1)
- NUB1 (negative regulator of ubiquitin like proteins 1)
- RNF20 (ring finger protein 20)
- KLHL3 (kelch like family member 3)

Genes annotated directly: involved in, IEA; IBA (5):
CUL9, ELOC, RNF5, TRPC4AP, UBE4A

Genes annotated directly: involved in, ISS; IBA (4):
HACE1, PSMD11, RNF146A, RNF8

Further genes annotated to more specific terms (228):
A0AAA9TGT8, KLHL11, F1MKA7, PSMB7, RNF10, TRIM71, FBXL15, G3MXN8, RNF145, ANAPC7, PSMB9, KLHL21, NEMF, ECRG4, RAD23A, NFE2L2, ZSWIM8, KIF14, RANBP9, PML, FBXL4, FBXL18, SOCS2, PSMB1, AKIRIN2,
RMND5B, FEM1C, ZNRF1, FBXO39, OTUD7A, ASB14, GID4, CHMP4A, ANAPC2, KLHL6, KLHL4, ANAPC16, VPS28, PSMB3, RNF7, DCAF11, FBXO28, AMN1, TRIM2, LOC517884, TRIM9, ANAPC15, RNF139, SH3BGRL, DTX4,
PCNP, SHARPIN, KCTD2, PSMD7, CCIN, KCTD13, FBXL7, ZRANB1, LOC132343864, FBXL22, KLHL13, ANAPC10, CDC20, FBXL19, SIRT2, FBXO46, FBXL17, LTN1, LRRC58, DCAF12, PSMB10, SIRT1, VPS37B, SPOP, SPOPL,
PSMB2, UBXN7, TRIM28, RMND5A, KLHL10, NSFL1C, KLHL36, CHMP6, ASB2, ASB11, PSMB8, PSMB6, MARCHF6, SOCS7, KLHL12, RHOBTB3, VPS37C, KLHL27, NHLRC1, DCAF13, FBXL6, KLHL32, KLHL29, KBTBD6, RBCK1,
PSMC6, FBXL20, LOC508086, PSMC4, DMAC2, UBE2B, VPS4A, DDIT3, TRIM72, VPS37D, FBXO3, KBTBD12, ERCC8, FBXO11, TBX21, KLHL9, FBXO2, KLHL17, PSMD2, CHMP1B, ARRB2, FBXO9, FBXO48, TNFAIP1, LOC100299783,
FBXL21, ZNF574, CDC26, CHMP4C, DERL1, FEM1B, KCTD5, CCNF, USP14, FBXL5, FBXL12, IVNS1ABP, KLHDC10, MAEA, KLHL42, TRIM26, ATXN3, RNF122, KLHL30, CRBN, KCTD10, PSMD4, KLHL38, A0A3Q1LND7, ANAPC13,
RBX1, UBE3D, CDC27, PSMB5, FEM1A, FBXO6, UBR1, ASB7, RAD23B, KLHL23, ARMC5, PSMD6, FBXW7, CDC16, CDC23, TRIP4, PTPN23, FBXL8, VCP, KLHL2, PSMC5, LOC786363, AFG2B, APPBP2, STUB1,
ANAPC5, SOD1, ANAPC1, RANBP10, UBR2, ASCC2, FBXL3, VPS36, UBE2W, ASB1, KLHL24, KAT5, UBAP1L, RNF186, ANAPC4, FBXL2, CHMP5, E1BJ20, RAB40B, CDC20B, KLHDC1, UBAP1, RIOK3, VPS25, KLHDC3,
FZR1, FBXO38, GID8, UBXN2A, FBXO42, UBE2U, LRRC75A, AMBRA1, VPS4B, CLOCK, DTX2, RNF181, FBXW11, DTX1, ARMC8, LOC786995, HECTD3, PSMD8, DCAF1, NCCRP1, KCTD17, PSMB4, ASCC3, KLHL20, CHMP3,
KLHDC2, FBXO44, FBXW5
